Transcription factor: ZNF605 (zinc finger protein 605)
Species: Homo sapiens
Database: ChEA3 tissue library, ovary
Content: genes co-expressed with the factor in samples of this tissue

Co-expressed genes (300):
OSTCP8, CD33, KRT8P31, GPR82, RGS17, CYP2A7, CCDC125, RP3-499B10.3, BCAS2P2, ZBTB8B, SHANK1, YWHAQP5, ZNF713, ZNF841, ZNF844, MTND5P6, CYP4F29P, TMEM207, SDHCP1, RP11-629B11.4, CHGB, VPS54, RP11-153M7.3, POLR1HASP, OR4E2,
TRMT9B, SPATA31D2P, OR6V1, ZNF225, OR5B3, KRT18P58, SLC2A5, RP11-665E10.5, ZNF10, RP11-688H10.1, SEPTIN14P19, GCSHP2, MED15P6, RP11-395A23.1, OR14J1, MKNK2P1, RP11-64C12.3, OR4A41P, CTD-2014N11.2, OR7E89P, VN1R76P, GPR155, SRPK2P1, TMEM196, EFCAB14P1,
RP13-347D8.7, ZNF527, RP11-760D2.13, NEK5, TRAV1-1, ZPBP2, ZFRP1, CEACAMP9, RP11-91J3.1, ZSWIM5P1, MTCO2P11, RP11-365D9.1, MTND5P35, DOCK7, DPRXP3, AC004987.9, KPNA5, XPO6P1, CLDN18, RP4-718P11.1, P2RY10, AC105342.1, TRIM60P18, OR7E159P, RP11-30P21.2,
ZNF177, KRT18P51, CEP76, RP11-428G5.7, KLHL10, ANKK1, SCLY, WFDC11, RPS6P20, RP11-864G5.1, ABC13-47656900H15.1, CTD-2381F24.1, CFAP91, RP11-503N18.5, UBE2V1P6, GFI1B, MT1B, OR7E116P, MFSD1P1, RP11-369K16.1, FSIP2, METTL6, PIGUP1, ZNF84, H2AZP4,
RP11-20P5.2, OAZ3, PBX2P1, EPHA10, GTF2IP1, SEPTIN7P2, FTH1P22, ZNF224, ODF2L, VENTX, TMEM52B, ZNF891, TIGD1, CSTL1, RP11-1082I11.2, SKP1P3, RP11-18M17.1, SPANXN1, CTD-2158P22.1, TMEM161B, RP11-208P4.1, GYG2P1, ZNF587, RP11-23F23.3, SENP6,
DDX43P1, MTND1P28, FABP2, MARVELD3, ANKDD1B, RP11-457D20.2, KIR3DX1, DNAJC8P1, TCTN1, RIPPLY3, CDC27P1, AL645728.1, OR4A19P, KANSL1L, ATF7IP2, ZNF273, WHAMMP3, ZKSCAN3, TMEM212, NWD1, FAM221A, TSGA13, NXNL2, CFAP107, SPACA9,
ZNF75BP, USP33, RPL10AP1, DCLK3, PLA2G4C, ARHGAP40, PPP4R3C, AE000660.4, LINC00266-2P, ZNF106, ZNF772, ATP9B, TBCK, SLC14A2, FRK, CASP16P, BCLAF1P1, VN1R78P, ZC3H8, CTD-3006G17.2, PCDHB1, TMEM45A, C11orf87, RP5-1063M23.3, DNAJA1P4,
SYNPR, FAM228B, RP13-401N8.3, KRABD5, RP11-22C11.1, TRAV8-3, ZRANB3, RPL23AP25, IL17RE, FYB2, MYT1, RP11-571F15.2, DPH3P1, OR13C6P, EFCAB11, RP11-404K5.2, CTD-2509G16.3, FAM204BP, RBFOX3, ICE2P1, CSRP3, LRRC57, GK5, SULT1B1, ZNF831,
AKAP10, NOPCHAP1, UBE2Q2P2, CSMD2, NLGN4Y, RPS15AP6, GOLGA6L1, RILPL2, PRKG1, MISO1, RP11-736I10.2, AC009963.5, AC005105.2, SCD5, AC020915.2, PIEZO1P2, ZNF268, SLC28A2, IFT81, CFAP52, GABRA1, RPAP2, HNRNPA1P54, RPL7AP26, RPL36AP43,
TOGARAM2, BTBD10P1, ZNF154, ZNF471, SIGLEC16, EPC1, GOLGA6L17P, CHCHD2P8, OLA1P3, ORC4, YWHAZP7, RP11-438O11.1, EIF3EP2, PCDH11X, SPINK9, PLD4, ZNF33BP1, AC092638.2, TMEM192, BRAP, ZSCAN30, CYP3A5, GABRP, AC019070.1, PCP2,
PMS2P4, USP37, LYPLA1P3, C17orf75, SLC4A8, UNC80, ZNF26, ZNF280D, CHTF8P1, ZNF585B, OR2S1P, AC109344.1, THPO, TIPE3, MYL12AP1, FDXACB1, POLB, PGBD4, TCAM1P, JAM2, POLE, EIF1P3, TRIM72, EPB41L4A, MTND5P7,
ZNF548, ALPK1, RUFY3, NEGR1, OR2T29, RP11-69L16.6, OR7E125P, PCDHA4, KIAA1328, GLIPR1L2, HELB, RP11-228M15.1, HNRNPA3P11, FAR1P1, BLOC1S6, IGHV7-56, GSG1, CCDC122, RABGAP1, RP1-76C18.1, KRT37, RP11-574F21.3, PEAK1, TBC1D8B, ZNF506
